Organism: Mus musculus
Source: Gene Ontology annotations
Aspect: biological process
Evidence codes: IEA electronic annotation; IMP mutant phenotype; ISO sequence orthology; ISS sequence or structural similarity

Genes annotated directly (6):
- Gas6 (growth arrest specific 6): involved in, ISS; IEA; ISO
- Ceacam1 (CEA cell adhesion molecule 1): involved in, IMP PMID:22496641
- Pml (promyelocytic leukemia): involved in, IMP PMID:24407287
- Nlrp12 (NLR family, pyrin domain containing 12): involved in, IEA; ISO
- Nr1h4 (nuclear receptor subfamily 1, group H, member 4): involved in, IMP PMID:18972444
- Hdac3 (histone deacetylase 3): involved in, ISO

Further genes annotated to more specific terms (40):
Serpinb1c, Chrna7, Gstp3, Trem2, Cptp, Acp5, Ghrl, Serpinb3b, Nlrc3, Il1r2, Zc3h12a, Gstp2, Ghsr, Rad21, Git1, Cx3cr1, Ffar1, Ffar4, Gstp1, Siglech, Gltpd2, Arrb2, Serpinb3d, Cx3cl1, Serpinb3c,
Ptger2, Serpinb1b, Elf4, Mefv, Gdnf, Apoa1, Serpinb3a, Aqp4, Igf1, Errfi1, Spag11a, Tnfaip3, Serpinb1a, Ptger4, Nlrp3

GO term: negative regulation of interleukin-1 production
Any process that stops, prevents, or reduces the frequency, rate, or extent of interleukin-1 production.
Identifier: GO:0032692
Synonyms: down regulation of interleukin-1 production; down-regulation of interleukin-1 production; downregulation of interleukin-1 production; negative regulation of IL-1 production
Parent terms: is a negative regulation of cytokine production; is a regulation of interleukin-1 production
Regulates: negatively regulates interleukin-1 production
Child terms with annotated genes: negative regulation of interleukin-1 alpha production (5); negative regulation of interleukin-1 beta production (37)
